# CCGCCUU

Organism: Arabidopsis thaliana
Source: miEAA, miRBase Seed family mature

microRNAs (1):
ath-miR168a-3p
